paraferritin complex
Mus musculus, Gene Ontology annotations

A cytoplasmic protein complex that contains integrin, mobilferrin and a flavin monooxygenase, is capable of reducing Fe(III) to Fe(II) utilizing NADPH, and is involved in iron transport. Fe(II) is required in the cell as the substrate for ferrochelatase in the synthesis of heme.

Identifier: GO:0070826
Parent terms: is a protein-containing complex; part of cytoplasm
Aspect: cellular component
Evidence codes: IEA electronic annotation; ISO sequence orthology

Genes annotated directly (1):
- Slc11a2 (solute carrier family 11 (proton-coupled divalent metal ion transporters), member 2): part of, IEA; ISO
